Conus figulinus: curated Gene Ontology annotations
Source: UniProt-GOA
Evidence codes: EXP inferred from experiment

extracellular region (cellular component, GO:0005576)
- P0DP14 (Contryphan-Fic): located in, EXP PMID:25420928
- P0DP11 (Conotoxin Fi3c): located in, EXP PMID:25420928
- P0DP12 (Conotoxin Fi5a): located in, EXP PMID:25420928
- P0DP20 (Contryphan-Fia): located in, EXP PMID:17902199
- P0DP13 (Contryphan-Fib): located in, EXP PMID:25420928
- P0DP10 (Conotoxin Fi3a): located in, EXP PMID:25420928
